Organism: Mus musculus
Source: miEAA, NPInter mature

microRNAs (5):
- mmu-miR-742-3p
- mmu-miR-466d-3p
- mmu-miR-29b-3p
- mmu-miR-466k
- mmu-miR-187-3p

microRNA set: Hdhd2
